# optic nerve (part 1 of 3)

Organism: Sus scrofa
Source: TISSUES (Jensen lab), experiments channel; confidence from 1 to 5
Aspect: BrendaTissueOBO

The optic nerve is the nerve that connects the eye to the brain and carries the impulses formed by the retina to the visual cortex of the brain.

Genes annotated directly: confidence 0, Array (3678):
FANCG PPM1M E2F5 STBD1 WDR62 GRIP2 GOLT1B PRPSAP1 WASHC1 POLR3F MCRS1 GXYLT2 TSR3 TPX2 BCAM MYH7 HAS2 ATG14 ACER2 FABP7 ITM2A ELMOD2 GTPBP10 APEX2 SDAD1
MIR615 BIN3 TSPO2 SYNJ2 KLHL4 EDEM2 GPATCH1 RSAD2 CPXM1 PEX14 C12H17orf75 ALDH1L1 CDR2L CLEC1A C6H19orf18 C11orf1 TBXAS1 APLF PYM1 ST6GALNAC4 C2CD2L MRPL20 NHLH2 GPR176 GPX7
CD200 LEF1 CACNA1I ISG20L2 CD3D MORC3 EMCN LOC100525471 NDUFAF5 CGREF1 CHD1 RPS19 PPP6R2 CCDC170 NUDT1 RITA1 DDX47 TFR2 LOC100515643 ECHS1 KATNIP LOC110258087 SUPT6H INS ISM1
WIPI2 PRSS22 FBLN5 VPS11 IL33 TMEM35A PNPLA2 LOC100736743 FLOT2 SEC31B NEXMIF KLHL20 SGF29 PGAP3 HDDC2 AVPI1 TMEM183A PGM3 MATCAP2 TNFRSF17 MRPS27 LOC100153925 PIK3R4 E4F1 MVP
LOC100156904 OTUD7B TTC39A CARNMT1 ELP1 CXXC1 CHRNA9 PHF23 IPO11 MRPS15 SIK1 THUMPD2 GLCE MTIF2 ODAD4 HEBP2 SNRNP48 SAMD14 GRID2 PABPC4 ZSWIM9 ASB15 LRRC2 ABHD5 C1QTNF7
LITAF GMCL1 RANBP17 RNF121 CPNE4 TRMT2B CLCA2 ARID3B MIR196A-2 GHSR TAF12 ASB13 RRP9 EED CFAP65 SLC66A2 TMEM255B RNASEH2B LRIF1 EFCC1 APEH MN1 WNT1 TTLL12 P2RY10
TPRG1L SCN2B PIR TRPC3 SPRYD4 POLR1H CHAD MTPAP SIRT7 NUP62 SELENOO COPS7A RECQL5 GABBR2 TREX2 SCN1B COMMD2 MAD2L1 P2RY14 SLC22A6 PITX3 CIDEA NTN4 PCGF3 TMEM237
LOC100155759 TPK1 PDE1B TLE3 IL4R TBC1D8B GIMAP6 DCBLD2 MIR9-1 ZPR1 UFM1 CSNK1G2 URGCP PRKG1 EPB41L5 AQP2 ANKS6 HCLS1 FGD2 TTF2 RPL35 GDPD2 EPHB3 BORCS5 OTOS
ADA RHBDL1 SAV1 ADRA1B NTN5 FBXO40 GRP NFX1 TMEM100 SNX25 INO80E MAB21L4 TBX18 POLR1D LAMA1 RGS7 TCP11L2 PHF14 TTR CCDC60 MIR187 CEP104 ARHGAP24 AAAS CCDC102A
PRDM15 CCM2 POFUT1 PSMC6 RAD52 CES1 CEP126 SH2D4B CACNB3 ZNF770 GRTP1 NDUFB4 CCR5 COL8A2 MIER1 SNAP29 FOXJ1 ZNF18 USP5 ANKS1B PRF1 CDKN2AIP TRAPPC12 ERBB2 MFAP3L
ADAT1 VIPR1 PTPN18 PTPRJ ZSCAN12 LIN52 ALDH5A1 VCF1 GRAMD4 RHBDD3 SLC4A3 MRPS5 OTX1 DOK7 OR10Z1 OCRL RPL22 MARK1 HNF1B ITGA8 TRMT2A HOXD4 ATL2 IL2RG IRGQ
REEP1 TLR8 PCDH1 F5 TIPE3 RILPL2 CHD1L INTS6L KIAA2012 ZBTB2 PCLO TMEM178A HSD11B1L SNRPD2 IHH ZFP1 CRTAC1 INTS7 OTUD7A NIT2 DHX36 SNRPA1 NDE1 PLCH2 DUSP5
LOC100516891 RAD54B SNUPN SLC35B3 MTMR14 TP53 SERPINB5 FAP SSTR1 GPR15 MMP23 IMMT FAM3A SUV39H1 MIR652 MTG1 DACT1 PRLR PACSIN2 GPRASP2 ITPKC TJAP1 STS-2 TRAF3IP2 AKT1S1
NIP7 SPCS3 ADRB1 LOC100156119 LFNG SSX2IP ADAP2 TCAP SFTA2 CIDEB TRMT9B MDK KBTBD8 OCIAD2 NPSR1 TCTN3 S100A14 BCL6B PARVB MAP2K5 UBXN2A SAXO6 AHR MKRN1 FKBPL
CCDC24 OMA1 ACAD11 PECAM1 IFNA1 ZNF438 SLC5A8 IFT140 PRSS53 BMP1 SOAT1 LOC100737069 ZDHHC8 DDX21 GPC4 TM6SF1 EGFL6 WASF1 NMUR1 TOR1AIP2 MRM3 RASL10A BCAS4 CHMP1A MRPL46
EIF2AK1 PICK1 CCDC148 UBE2L6 REM1 EIF2B3 PDE9A GAA CEP290 PTK2B NUDT17 MMP24 NUP42 NEK6 KLHL35 RIPOR1 LOC100624086 DDX20 BANK1 MCRIP2 FRMPD2 INPP5B GFOD1 THG1L NICOL1
AP4E1 ABITRAM PLA2G6 FAM81A RRS1 USF2 PRKD2 ARHGEF10L GFRA2 METTL21A NALF2 FBXO25 GALNT18 SH3BP5L TSC2 EGR2 SKOR2 FAM161A CDON LEO1 LOC100514282 HECTD3 ZNF655 THEMIS2 FAM221B
SOWAHB PPL NDUFB6 TAMALIN ZNF583 MRPS18B GRIN2A ZFYVE26 EPHA8 ACOT6 RCHY1 BMAL2 ZCRB1 NCAPD2 XYLT1 TIPRL SLC44A5 NRXN1 PFKFB1 TPMT SYT13 CLIC5 RBM27 CLEC2B VPS54
HSPA14 LRRC8C SNX11 NELFB CD34 LOC100622415 PROK1 PABIR2 FGG ZCCHC4 USP28 GRIK2 OR51E1 CAMK1 GPATCH4 TKTL2 HIVEP2 GFM1 CSTF2 RCAN3 KAT2A ZNF777 HMGCLL1 TRIM3 MC3R
NSMCE4A ADSS2 NR5A2 UBQLN3 SLC45A4 PLAUR SNRPC SLC26A5 PTPN7 SHISAL1 HEY2 TNFSF15 DIS3L GREB1L LBP ALKBH4 CCDC92 GNPAT STARD10 SLU7 MIR324 GNA14 TMEM132C IL22RA1 LHX9
RBM7 NLRP7 DOLK EPHB6 DALRD3 VDAC1 CCDC66 VPS26C F1S1S3_PIG TBATA KRT32 WWC1 UNC45A ACOX3 MED10 B4GALT3 RAD51AP1 SPINT2 SLC2A13 GGTA1 NCOA7 ADCY6 RBM15B F12 NDUFA1
REXO5 CYB5D2 GATA2 MYC GRK7 MTERF3 BAG2 FMO2 EFHC1 TST ASXL3 LIPM CIITA UTF1 RIMS4 GAREM1 RIPK4 MAST2 ZDHHC7 ORAI1 SOD2 PPOX MRPS2 COLEC10 AK2
HTR3A OR10S1 ASB8 SH2D6 WFDC5 LOC100523420 ILDR2 CISD3 ERICH1 RSRC1 AKT2 RUBCNL LOXL4 IL21R MRPL13 ANO9 LOC100515784 BDH2 FGF8 EXOSC3 SLITRK3 LOC100739499 GUF1 BPIFB2 TAF10
MTREX THTPA SCO2 A0A5G2QE41_PIG SCRT1 CHFR RPS25 SPATA18 LOC100152475 PDE10A STIL PIAS4 NSUN3 GUCY1A1 TLE1 PRICKLE2 EPB41 PARS2 RTRAF AKR7A2 VAMP1 DPF3 NDUFAF3 FCGBP NOB1
OTC WDR4 SLC5A4 AMER1 TNNT2 HEXIM2 CATSPERG GSDMD NTM CASP10 RAB35 TMEM151B RAB34 ALG14 NRARP PTGES3 LRRC75B LCK PFDN2 LOC100737816 ATP5MG C3H2orf42 SGSM3 ASB3 PDE12
TBC1D22A UTP20 SEMA4C MMP19 GCC1 UGGT2 SH3BP5 EIF2D RTCA TEK BARD1 CRYZ KDM7A RIPK3 LOC100158167 TFPI SMARCD3 RIPK1 HDGFL1 DYNC1LI1 LOC110259001 FLYWCH2 TTI1 ANKFN1 TOR4A
NR2C1 LZTR1 GPC3 CREB3L4 THNSL1 FTH1 ICE1 CRYBG1 NXPH2 MRPS11 CNIH3 TAF8 CHRD GRK5 MON1A ZNF684 SAMSN1 ANO4 EFNB2 RNF222 ARL6 NDUFAF7 ZAN STK40 EIF5B
KATNB1 CTNNBIP1 BMP3 ADRA2A TMEM140 ITGA2 VDR DIPK2B SIX2 PPP2R5A MIR484 MCUR1 ENTR1 SLC5A2 LOC100520329 ESPNL GLI4 LOC100154323 A0A287ATV8_PIG POLE3 CEP170B SLC19A1 BACC1 ATP6V0A4 AMBRA1
MDFI CDYL FBXL6 FXR2 TIMM29 EXOSC1 GAL3ST4 ARSJ NUDCD3 MAL2 DNAJB3 NFKB1 SOX21 RIMKLA SLC36A1 USP1 SYNDIG1L SRRD GRIA2 DENND4B LOC110255217 C7orf50 MCU HSF1 DIO3
EDARADD MIS18BP1 RGR F1S1H9_PIG PYCR2 ODF2L CROT PAK1IP1 KIF2C SATB1 WSCD2 ELFN2 JAG1 TUBGCP5 CFAP300 GRAMD1B ACKR1 MMP7 NDUFS1 SMC2 IPO4 PLS1 OGG1 NRAP ETV1
ZNHIT6 A0A5G2QZE0_PIG GPR173 GLMP ARHGAP28 LOC100521825 PPP1R3D PSMD6 RTP1 ANKZF1 DCTN3 GDAP2 COLGALT2 SLFNL1 GALNT11 REPIN1 ACKR2 EMC9 DNAJC12 ZNF335 SCYL3 ABCA3 RFK LOC100155823 LYPD4
KTI12 PRSS23 CCNG2 TRIP11 CCR10 C4H8orf33 DTL NOC3L SYNC C15orf39 SCML2 KRT15 ZBTB37 BEND4 CAMTA2 SESN2 RPL17-C18orf32 MVB12B DAPK1 PHF10 BAIAP2 ANKRD60 LIF GTPBP4 PLPP7
AFG1L NDUFA8 HMGN3 LOXL2 FHIP2B ZFAND2A ZBTB8A NEDD8 SPRYD3 SPICE1 GABRG2 MTRR LOC100153240 LOC100156611 TCERG1 DNAJC17 RBM18 STX12 AVP STK33 CD22 IL10RA BLM CXCL10 SLC16A5
F1SF13_PIG KCNE1 SLC66A1 DLD RMP64 RBFOX2 GPATCH2 TSPO MAP3K21 GNG14 PAQR9 NAGK CACNG6 ATP8B1 CUX1 TRIM26 DUSP2 EDAR FOLH1B SLC13A3 ABCA6 ESCO1 RAB11FIP1 RUNDC3A BANP
SLC33A1 HIVEP1 PPP2R5D LCN6 FAM53C RASGRP1 RARG SPATA6 MIR100 CENPW KCNK10 SLTM C12orf49 RBM47 DCTN6 MRPL28 MIR1285 LTBR MOGAT2 HOXB4 LRRTM4 ERCC4 WDR6 GUCY2D PRKRA
GLDC EIF4ENIF1 CXXC5 SIM2 PTGER3 SERINC2 ADPRM LRRC32 PDIA5 NDRG2 SMC6 IFIT2 SAE1 ADRA2B FGF13 MOB4 F1S975_PIG GIGYF2 MIR146B SLC22A15 FAM131B SNTB2 BCL3 TNN SPINK4
CYP11A1 FAAH DIPK1C A0A5G2RGZ8_PIG ZIC4 ADAMTS12 GPAT3 LOC100153913 PHKB TRIM35 RBM41 RAB13 PPP1R9B XKR4 WNK3 B3GNT6 EBNA1BP2 ZNF276 JADE3 SLC52A3 NTF4 MRPL45 AMIGO1 MYH14 DFFA
DCAF12 LTBP2 XRCC5 P2RX6 RAD51B NUB1 TTC7A IFN-DELTA-5 CCDC107 WEE2 MEMO1 WDR25 PCYT1B TBC1D14 UBE2B IL1RAPL2 CREB3 FHDC1 MACROH2A2 GC DACH1 EDDM3B MMS22L TRPV5 ASAP2
DPF1 CELF1 RASIP1 TRAF7 NAA16 MAP3K13 ADI1 EAPP MIRLET7I LOC100522401 GALNT5 PLPPR4 RAB11FIP3 FEZF2 SUGCT CDK3 SFI1 PEX6 HELB CYP2W1 SPSB4 RHBDD1 LOC100519177 RAP2C ESYT1
BCAN ACSF2 NAGLU TMEM158 RMC1 PAG1 LRP8 TOM1L1 PPIP5K1 ZFHX4 OSBP2 RASSF10 LOC100512926 XRN2 PRPF3 TMEM62 EMILIN3 LOC100521877 SYMPK INIP FBXO4 ADGRG5 CDC123 C11orf80 BSPRY
PLCD1 SNX33 KIF20B JAK2 CUL2 LOC100155138 TACO1 FAM217B BICD2 CNR1 CDK15 TMEM201 LOC106507488 IER3IP1 TTBK2 LOC100626318 ERICH3 WDR35 ATXN7L1 SGIP1 ATOSB PCGF1 ARHGAP45 PRR35 TOX
PTPRG MTF2 KLHL33 RGS17 ADAMTS2 CDC42BPB MYCN TULP3 ORC5 BLOC1S5 SLC13A1 UBOX5 MCHR1 LOC100512976 TMEM101 GZMM LOC100523076 ICMT KRT82 TIAM1 TRAF3 TAB1 NME3 RGS1 PAICS
FDXACB1 LRFN3 SPRY3 SOST HRH1 NHSL3 CACNA2D2 RANGRF TBX4 KLHDC8A HSD17B7 NID2 NECTIN1 I3LA07_PIG AOC1 CNDP1 DHX29 CD14 SLC12A7 MPLKIP TRIM13 GAS2 FGL2 PTCRA MAN1C1
GLI2 WDR38 NKX6-1 GCC2 MEGF11 SLC75A1 TDP2 METTL1 JAG2 ABL2 LOC100624149 ZFP30 BET1 PLEKHH2 DHX57 RELL1 ssc-miR-155-3p GOPC NFRKB DLK2 TTLL4 HSPB9 CTPS2 PCED1A FAM234A
EIF3I UTP25 OR51E2 SLCO5A1 IKBKE CLDN18 GBE1 SPATA2L CA13 HYKK EGFL7 PTRH1 PRPSAP2 SH3TC2 PXDN YBX2 KIF3B ZC3H4 DBNL OBI1 NTNG1 AATF KIF17 CFP STON2
PRSS56 SNX20 TLL1 RNF182 DNER MDFIC NDOR1 SPMI KBTBD3 COPS8 CHST12 SNX31 PIF1 SMG6 ARHGEF25 PRICKLE3 ANKRD42 TBX3 PTPN23 LRRC24 KDM8 IQSEC3 ADNP2 KCTD10 FOLR2
RABL6 CAMK1G TRIB3 PPP1R1C FAM89A MYBPC2 KIRREL3 GSDME MLH3 ZNF134 OR6P1 PCGF6 PRRT2 BAG4 TCHP NLRC3 ITIH4 LRP12 TMEM184A IFRD2 PELO LCA5 SERAC1 FOXA2 DIO2
PANK1 IRF1 NPRL3 AMOTL2 SIPA1L2 CAV2 MITD1 VANGL1 FIBIN ZMAT3 DPYSL4 FKBP3 VIPR2 ZC3H12C C5orf34 K7GLM8_PIG ASTE1 SASS6 UBA5 SLC28A1 HFM1 TP53I13 ACOT7 POLB GRHPR
FNDC4 CCDC59 MRPS30 CFAP20 PPP1R21 RBM24 ACSM5 SIRAL2 CDC40 MSMB SLCO1C1 KCTD11 SRD5A1 TBX2 USP49 SYNGR3 TUBGCP3 PACS1 GSTO1 PIGV KRT72 RNF217 RTF2 CYP2D6 MYT1L
FSTL5 PPP1R13L RWDD1 NEURL1 DUSP13B RBM42 CDH23 ARID5A KIF3C LOC100512174 PHF7 EMC8 RHBDF2 CLMP CCDC190 DARS1 IFT57 PLCD4 A0A287AW63_PIG DGAT1 NACAD ZNF740 SOHLH1 TTL UBTF
LRWD1 ITPR3 PLA2G1B DYNC2I1 NKIRAS2 TM4SF18 LOC100154405 CRISPLD1 PDZRN3 TBC1D22B CXorf38 TRPC4 MGAT5B ILKAP STEAP4 GLMN C2CD2 ECD CLDN23 PTK7 MPP2 PTRH2 TRIM41 POLR1E STEAP1
RPS6KA3 LOC110255232 SEMA3E SLC26A2 MATN1 NUDT5 CLDN14 MNX1 LOC100156766 HMGA2 NEURL4 VPS18 LOC396787 ARID4A MIR411 MIB2 RHOD INKA2 HEMK1 TRIM24 TMEM270 GLT8D2 WDR91 PANX1 ADGRL4
GLRX3 HS3ST5 LOC100516039 POLR1A SNED1 ARF3 DMRTA2 LOC100620277 ATP10A LOC100519710 RBM11 LOC100628183 SLC35E2 ALPL PGM2 TFCP2L1 PSMA5 MNDA PRPS2 HELLS PHB2 NOS2 NELFA SETDB2 LOC641352
CYP2C293 JARID2 DNAJB4 MRPS7 GBP2 CARHSP1 HTT A0A5G2RDH0_PIG SHROOM3 MLLT11 TMEM243 GALK1 SLC5A6 GRK4 HOXB6 EARS2 DENND2C ZNF792 USP18 SKA3 ZFYVE27 PLAA AGAP3 LAMB1 GALNT16
PSMC2 FOXRED2 TES PKP2 CAPRIN1 FAM184B MAP9 LOC100623999 HES6 MTERF1 ZNF23 N4BP2 PPP1R3C LSM3 C1RL NLRP3 BNIP1 WDR76 ZNF662 PLCH1 PLEKHS1 ZW10 CKAP2 SLIT3 TRIM72
CCDC177 DGKE NDUFB1 POFUT2 CD19 EFL1 KISS1 GJD4 IGFALS REEP6 CLC ARMH4 PARP12 LNPK MIGA1 FAM76B NALF1 MT1A XRCC1 FIGLA TMEM126B PLCXD3 P3H3 HERC6 PLD4
VWA2 PAAF1 NCAPD3 MTHFD2 GSPT2 DIS3L2 NMI ACADM CIAPIN1 TMEM109 SLC45A2 HSF2 IRF2BP1 DGKZ NCF1 WIPI1 RAB26 RASA2 SLC25A32 AMBP LOC100739490 BCDIN3D A0A5G2QG23_PIG UQCRFS1 PSMG4
PRRC2B TMEM52 KCNMB3 MORN2 SMIM19 MIIP ECHDC3 NSRP1 TCHHL1 KAZALD1 KIAA1958 PSMA3 DTX4 TEAD3 DHX40 DLST RALGPS2 TRABD TENT5B UBE2G2 AHSG KCNK1 PALS2 LOC100510975 ATAD2
WDR24 SCUBE3 HOXB5 RPS27A C2orf72 MARVELD3 DPY19L4 MID2 LOC100512549 CCN4 RASGEF1B TSPAN11 ITFG2 MME MSL1 MTX1 LOC100737912 TRAP1 RPL10L TAF1A C1H15orf61 MINDY3 TMEM37 VASH2 WDR27
DPYD ZNF281 C9orf131 BTG3 SYPL2 SIRPB2 BICRA ANGEL2 DCP1B NEDD4 CERS6 TSPAN9 HINT3 GGA2 CALHM2 POU2AF1 LMNB2 QRICH2 LMTK1 TLNRD1 A0A287BDN8_PIG KCNJ13 ZUP1 ZMYND10 FCAMR
LOC102165149 ZNF512 LOC100152878 E2F3 TAF1B PSEN2 ZNF2 ASTN2 INO80B ATF5 HOXD1 LOC100513362 A0A287B8J8_PIG PRPF4 HMCES MICALL2 CARMIL1 TMUB2 EIF3D ZFP92 ACE2 UROD CCDC191 ZDHHC23 DOCK2
SLC12A9 GPR158 DKK2 MIR105-2 PKD1 IZUMO2 MLX RPS6KA2 B4GALNT2 RAD18 MIR504 LOC100515551 JMJD6 CACNA2D1 NDUFB5 PAQR4 SYP PIEZO2 SH2D7 ZNF831 TREM2 IGSF21 PPP1R14A CCNC CLIP4
LOC100514986 BRPF3 NKX2-8 TINF2 DYNLT3 TUSC1 CD37 PDK4 ZDHHC18 LOC100525318 WAP NCKIPSD ZBTB18 ONECUT2 C19orf12 PFDN6 APAF1 PIN1 MBD6 VRK1 REV1 NME2 EDC3 MIR181C CUEDC1
NUF2 IRAK1BP1 GGT1 AP4B1 THAP4 SEC61G TNS2 CMTR2 BAP1 TOR2A MSX1 RAB4B LOXL1 PITX2 CSK PTCD3 CENPP KAT8 GLI1 BCOR AMN NKX2-5 MAD2L2 TGFB1 ALDH1A2
VWA5A USB1 UPP1 HGF GPR108 MAN2C1 COL13A1 LOC100158011 LSM14A TIMM10B P2RY6 DDX23 ENGASE CDKN1A LUC7L ELMOD1 UPTI PPP2R5B A0A5G2QGQ9_PIG LOC110259006 KRT18 QPCTL ME1 SDF2L1 CRYM
SEC14L2 CTSS NKIRAS1 MALT1 LOC100524873 TMEM154 AASDHPPT SIGLEC5 EMID1 AP5M1 LAMA3 AMDHD2 CWC22 KCNG2 CLASRP RCL1 SLC4A7 KCTD17 KIAA0513 AGBL5 KBTBD7 RAB7B UNKL A0A287AP59_PIG DET1
COL21A1 WNK2 NSUN4 GABRB2 POP4 CBX8 GAPVD1 PLEKHA5 BLVRA PLIN3 RBPMS HEYL C2orf49 GSKIP PHTF1 DHX8 RAB11FIP5 THNSL2 STAG1 PTPRB FAM110B ANKRD49 TEX14 PNPLA4 SLC25A21
SSR4 SGPP2 SMAD7 STOML2 RPL38 GRM3 SEC61B TMED5 ZNF215 KMT2B PRND EXTL2 PIGQ TMEM129 CES3 PCSK2 ABHD17C DNTTIP1 MEDAG GCNT1 AGAP2 NEK10 P4HTM SPNS1 SP7
AIFM3 TENM3 ATIC PPP1R1A HSD11B2 ETS2 ZNF687 NEK3 RTTN HMX2 LONRF1 SLC24A3 TSSK4 TRAPPC14 GJA9 TBCE ATG9B NDUFA10 SEC22A DAB2IP DCPS CALY KIFC3 NSD2 NR4A2
SEPHS1 POLI GP2 ATP5ME LOC100524737 GUSB NTPCR CFAP52 MIR98 FAM180A FZD6 EIF2AK3 WDFY4 XRCC3 ZNF25 RNF144B STRBP ASTN1 ADAT2 RNF40 THOC6 CPNE5 PENK PRDM1 SERPINA5
NECTIN2 GK STX1A DNHD1 PPME1 GPN1 TMEM44 ANAPC11 GGNBP2 STK26 SIX1 CAMKK2 HSD3B1 CHGB CCDC136 MRPL22 NEDD9 USP21 PRDM6 RAB3B METAP1D PGAM2 B4GALT2 OBP2B F1S9H7_PIG
ITGA5 CGNL1 SLC36A4 TUBGCP2 MESP1 DSTYK PLA2G4A CLDN17 LOC100154723 SMOX RAD54L2 ELAC1 COP1 I3LND9_PIG PPIH IL1B2 PTH1R VILL HYPK NUP107 PKLR FAM114A2 NETO1 MRPS31 TAF13
FAM135B MIMS2 CCDC14 MRC1 SBF1 GADL1 LOC100154959 ITGAL SLC60A2 SELENOS ZBTB35 TRAFD1 STARD13 TSFM LIN7B ADAMTS3 C1orf131 APTX CLK3 CRISPLD2 TYMS C9orf72 C3orf18 GPSM3 ZNF567
EVL TNMD LOC100517771 UBD KCTD5 LHX8 CFAP184 ZNF26 SMG5 NPAT ST6GALNAC2 SELP P3H1 CMTM7 FGF23 NUP35 C12orf65 NAA38 TSTD2 HACL1 PLA2G3 ROGDI VSX2 ACKR5 MED27
LOC100515166 AIFM1 LARP6 PEBP4 SEMA4F SAMD5 LOC100157785 SLC7A10 VPS13A MPHOSPH8 BMPER NR5A1 DNAH12 SLC39A6 S100A10 SYT9 MASTL ssc-miR-28-5p CLRN3 NUP188 HS3ST3A1 RBAK DHFR MIR205 NNT
NKAP ARL11 CHCHD5 POLD3 PPM1G MED24 LOC100523310 RFC1 AK8 DPT CTRB2 FRMD1 IL1RAPL1 SASH1 SHPRH CAMK1D HSD17B1 TMEM51 IFNAR2 MREG NCCRP1 MOB3C MCM4 SNAI2 ANKRD11
CASP8AP2 MARCHF8 IFT43 PRKAB1 SEC16B LOC100153719 MRPL50 CDH12 ZMAT1 PGP GORAB PPP6R3 S100PBP VWA1 NUBP2 NSUN2 PIM1 TCF7L1 FAM131C TRUB2 SCN7A SMYD1 TEX10 RFC4 E2F1
SFSWAP CIDEC FGGY CCDC120 ESRRB TNFRSF4 GAREM2 PPP1R36 TMEM230 LOC110259265 RIPPLY1 RRAGD ATP6V1C2 OPRK1 PAK3 RRN3 PDZD7 GPRC5C SMN1 RFC5 POGLUT3 SLC18B1 CAVIN4 STEAP3 ELF4
F1RYH2_PIG ACBD6 IL12A LOC100152873 MYBBP1A CGRRF1 HPSE2 DNAJC15 PCSK9 STX1B ZC3H12B LOC100738739 GSE1 DDX42 MIR218-1 DENND2A CLPTM1L I3LFU3_PIG COX18 BBS4 STXBP5 SUSD4 RPL21 ATXN2L CTDP1
LOC102158088 NIPAL1 WDR31 MAGI1 OTULIN HENMT1 NENF CAMSAP1 CRELD1 CCDC9 DMAP1 ADPRS NIT1 ssc-miR-365-3p LOC100516084 ARK2C OSTC ZNF641 HS6ST3 TGDS NUDC ACOT13 MCF2 ATP8B2 XPO4
ATP6V1D SLC25A40 LIG4 CCDC15 DSCAML1 ABCB6 URB2 FKBP4 HEATR6 TMEM239 SLC26A1 PML KAZN ZNF511 WFDC3 PLK2 CD80 SFT2D2 HOXB2 DIAPH3 CTRL SP9 TTC39B KLHL1 WIPF3
PUS7 VAT1L MTCL3 DISP2 CCNB2 MEIS3 EFNA5 RGS2 ZNF48 PLAAT3 CYBC1 NKX3-1 POLR3E P2RX5 UBE2QL1 MSANTD4 USP11 PBK RPRML RENBP CACNB2 BMI1 SYN2 IGSF9 MFAP3
SELL RXYLT1 MDC1 BAX UTP18 GPR153 AFG2A ATP5MK STIM2 NPHP1 WRAP53 PIGZ UTP6 LRP3 IFT88 LOC100625810 ARHGAP4 PDK1 GARIN5A TUBGCP6 PRIM1 MTHFD1L CSF2 FCRLA MYL1
MRPS24 B3GAT2 ZIC2 SMURF1 MRPS35 LRRC57 ADAMTS15 ZNF174 PROX2 LPIN1 XIRP2 KYNU INTS2 PHF8 A0A287B4H3_PIG CARM1 AURKB WDCP RAB27B EIF2S1 SOCS7 TARDBP LOC100523624 DMRTB1 FAM149B1
TBC1D1 OAZ2 REG3G LIMD2 E2F6 CELA1 LYRM1 LOC100152428 CRYGN LCP1 MYLK AASS IVL POLE PIKFYVE PLCG2 ZNF467 SMAD3 GPR183 PPM1E LOC100517129 WDR87 INTS8 DNALI1 KLHL8
ARHGAP25 FRMD8 PLXND1 SETDB1 SCAND1 POLL ZNF839 PPP1R3G PHTF2 CXorf21 ARHGEF16 HOXA13 MGAT3 STAB1 RARS2 I3LQ36_PIG ZC3HC1 IPO8 STIP1 ETV3 AACS HCST CDC25A WASF3 GRIK5
SLC7A14 ZNF34 STRIP1 BTBD17 TGFA FGFR3 SDR39U1 ACOT9 ACOX2 ZNF449 JPH1 LOC100524508 FOXM1 IYD LOC110258855 KCTD6 ACADS RBFOX1 GON4L IGSF1 EXOSC4 BOLA3 NEK8 HEPH ZNF518B
PRKCZ C10orf90 SCNN1D LIN54 KLF1 USP19 RRM2 CSNK1G1 WRAP73 ANKRD46 HAVCR1 PPM1J CAMKK1 SCUBE1 RANBP3 KCTD9 ATXN7L2 ADAM11 CCL17 EEF2K HMOX1 MFAP2 ADGRG6 MTMR11 TLCD3B
MYLIP CDC37L1 C1QL3 PRIM2 DUSP28 CISH ZNF582 WDR75 FASTK CORO2A PLEKHO1 DNASE1 GADD45G COMTD1 ABCG8 CASQ1 SLC6A12 SHROOM2 DSG1 HID1 ARHGEF11 SAP30L CLEC3A CPSF2 RBM14
AMMECR1 TIMM8B RASSF1 ISOC2 SLC2A11 MMD2 ANP32E FBXO22 NDUFS5 RERG ADAMTSL1 SLC25A37 FGF21 A0A5G2QXZ6_PIG GPX2 AGTR1 PM20D2 RRH GRIN2B LRP2 CCL24 GSTM3 STRADA CHMP6 GEMIN5
PSD3 DYRK2 ATG16L1 A0A5G2QIM0_PIG DCAF13 MAFF CREBZF C8orf34 TNFRSF19 OR51F2 DNAJA3 CRYGS LDLRAD2 PLAG1 NFKBIA SCUBE2 CMKLR2 ETNPPL TBC1D32 MSH5 PRSS36 MYPOP NGB TFIP11 PAQR3
EFNB3 METAP1 FLVCR1 SLC16A6 SLC16A4 A0A286ZW56_PIG SEMA3G SYNE2 RASL12 RUVBL2 LRSAM1 DDX55 RPS23 BRINP2 SEMA4G SPAG8 OSGEPL1 TBC1D31 DHRS4 ARHGAP39 NRIP2 FLRT2 FAM114A1 KIF1C ART1
DTX3L ABCC10 DNMBP MAGEB18 DAZAP1 GPR143 TMEM170B NEMP2 SCG5 ZNF697 KHNYN FAM170B MGME1 SORCS2 CXCR4 SGSM2 SPSB3 LRFN2 ID3 PEX2 GOLGA2 NOC4L TMEM120B DARS2 IKBKB
GCKR SUGT1 TBC1D30 GFI1B SRP68 ACOT8 ITGB4 MAU2 TSPAN6 NHLRC2 KPNA5 LIN37 MRPS17 GOT1 TCTN2 CFAP58 DSP SLC22A3 RACGAP1 RPL26L1 PLEKHG2 MIR124A-2 PTGFR F1RF63_PIG ELMOD3
CMYA5 A0A5G2R6Z1_PIG BLTP3B CCDC137 DLGAP1 PRDM10 LOC110256581 RGSL1 CACNA1D ARL9 SLC30A8 CPLANE2 FGF12 CYP39A1 DCLRE1B TTC24 TTC4 CPOX FXYD2 PAPOLG SETD6 TNXB FILIP1L ST8SIA2 MGAT4C
KPNA7 DSPP SPRY4 THUMPD3 GRID1 CEP43 PHYKPL CCL2 CHPF MRPL1 TMEM168 SLC25A16 DNAJC2 UPB1 ACSS2 SLC35A3 PKD2L1 RTN4IP1 RAI2 C6orf62 ADAMTS19 CYB5R1 SMPD3 LRRC43 LMTK2
TRAPPC13 TMEM107 GMPS COX17 MMP9 SHARPIN SETD1B KCP DBNDD1 BCL11A ISM2 LOC100516454 PHACTR1 LEMD2 SBSPON BRMS1L RRP1B F1RI37_PIG HAND1 SNTA1 KLHDC7A TREM1 PRKAR1B N4BP3 POLG
FAM117A SCAF1 YKT6 TMEM98 AXIN2 POLD2 NCLN HAT1 NPTXR RUNX1T1 ASAH2 ARMC7 ATXN7L3 REC8 MAIP1 ITIH2 PNLIP CELA2 ZNF268 SERPINB8 MYO1G DUSP15 STK38 MCAM SMAD6
FXYD3 TOPORS MTFR2 KCNG1 CLCN5 MCM9 ANKS1A RFFL RDH5 AP1S1 DNAAF8 PXDC1 LOC100622424 TLK2 TRAF2 A0A287BHN8_PIG DEPP1 DDX52 BOLA1 TTC9B MEGF8 AFG2B LOC100523079 COL9A2 CCDC74B
COMMD8 BTBD8 BCORL1 KCNQ5 MAFK FXN CCAR2 IKBKG THAP7 TDRKH GEMIN2 BBS7 DENND2D BPHL VIL1 CCDC69 VSIG10L ADORA2A ABHD1 RAB19 MAB21L2 PER1 ANKRD29 COL4A4 RIMS2
MON1B CSMD2 NMRAL1 POLR1F LOC100152566 SHISA2 MCM8 SLC35F3 MLST8 ANAPC5 MOXD1 NKG7 SUN1 MOV10 RNASEH1 NEURL1B ZKSCAN4 MRPL35 WDR45 DHX32 LAMC3 KCNC3 TREX1 GRIA1 TLE2
METTL6 UBTD1 PITPNM2 LPCAT2 LOC100519506 TMEM25 CD248 ARPC3 TGM3 HOXA2 VIT PRAP1 SLC44A4 PRR19 NFKBIZ FAXDC2 CECR2 TXNRD2 NT5C HOXA4 BEND6 UBE3A DNAJC27 ALDH16A1 LOC100124654
CADPS SLCO2A1 ARHGEF40 PLK3 ZNF184 WDR46 ssc-miR-708-5p TRIM4 TCEANC2 VGLL4 ZNF787 KHK PWWP3A PMS2 IFFO2 RNF20 VRK3 TFAM BRAT1 IL18BP IL18R1 HTRA3 CWH43 TMC3 BCL7A
LOC100524156 GPR52 CNTN5 STX6 IL25 PRM2 FOXA3 LHFPL7 CKM HSDL1 CCT8L2 SLA-DMB STK10 WDHD1 ADPRH SMC4 MMGT1 LMBR1L CBLN4 COL4A5 H2AC1 SPCS1 PDE7A RBM12B CEP135
TTC39C NEIL3 RNF122 ING1 SMS CHD7 CACNG5 NAA30 NEFM CYP21A1 ZBBX SMC1A STK25 MTCP1 PRXL2B TMEM160 PCSK4 KLHDC9 GTPBP2 TUFM EIF3M CCNQ PPTC7 OXSM FRG1
OXCT1 GRHL2 FXYD5 RUFY4 HMGCL BRINP1 PHF1 MPI LYPD1 VIPAS39 ITGA9 C2orf73 PITPNM3 ABTB3 GPAM FBXL16 LOC100520042 KCND3 TANGO2 FAM3B SLC37A1 TRMT13 SLC29A4 OPA1 ALG5
PLIN2 PTPN3 A0A5G2R0P8_PIG ITGAM GSS C2CD3 GULP1 EGLN2 HMX3 CAVIN2 WBP2 PILRA EGFLAM LHX4 PHC1 RPL27A SIDT1 CRADD LHX6 SS18L2 F1RN91_PIG FBXO42 OSBPL5 COG5 TAS2R9
LOC100152712 MTMR4 ENG GALNT9 UNC119 RIMKLB KCNC4 CCDC47 CLEC14A GTF2B DDX60 RBBP9 B3GLCT OTUD6B CD247 MAPDA CFL2 STING1 CD2BP2 SPACA4 CLDN4 ST3GAL4 SMUG1 IMMP2L COASY
SLC44A3 BLZF1 TBC1D16 TRPM6 TMCC2 SNRPD3 SARNP CDPF1 EFS CRY1 TRIM62 MICALL1 EMX2 ADAMTS6 FOXA1 RIMBP2 RHOBTB3 SGTB SIGIRR TCF15 SYNDIG1 RAC2 MXD4 KCNU1 AP5S1
C19orf54 SLC2A6 LY6H TAX1BP3 LMX1B A0A5G2QQM5_PIG UNC13D PYROXD2 NOL8 UPK2 C14H8orf74 ABCF1 WDR3 ING2 LOC100620339 ZGPAT PDIA2 POLR3B COPS9 HAX1 PWP2 DHX30 TCFL5 SUGP2 BCL7B
COL11A1 PRMT7 LCP2 VTI1B SLC25A53 OSBPL3 MEOX1 CDK11 VPS37D FGD5 METTL24 CD69 COMMD3 PCMT1 GON7 COL26A1 COL12A1 POLR2J SLC35F2 MKRN2 STK16 PLCG1 RBM19 TMEM213 NKX2-1
TUBA8 ARHGEF7 POLDIP2 USP36 DNAJC21 RXRG DDX4 A1BG STRA8 SOX11 SCN5A HMX1 SLC35H1 KDM1B AKAP17B NEIL1 MTM1 MCCD1 ZNF182 LOC100517649 LETM1 REG4 CNTN3 USP10 GFRA4
SLC2A7 THBS3 MX2 TRIM25 SORD SKIL F1S6W1_PIG TRIB1 MRPL10 GAS6 NPFF RPP25L LOC100152206 DSG2 PSMD9 FAM78B OR4K17 EEF2KMT CASS4 SLC49A3 ABCG1 PJA1 LOC110260678 MERTK SLC24A4
GRB10 VPS8 TAF4B SGMS2 LTV1 IFT22 RPL3 CYB5R3 GGPS1 ERCC6 RPTOR P2RY13 PLK1 PTPRO LOC110258581 SOCS6 TXLNG SBSN SLC25A24 DBH LOC100157508 EMILIN2 STARD7 BCAP29 SPRTN
REXO1 SLC11A1 HEATR1 RBM23 TCEAL4 UNC50 LOC100518052 SPTB HECA UIMC1 TPT1 TOMM40 UCK1 DVL1 CRYL1 NCF4 LMLN ISX DYRK3 SETD9 NAPB CFAP70 MRE11 KCNB1 ACTR6
EXO5 LOC100738412 GSTK1 ZNF711 CHCHD4 ABCC1 TAF11 SDSL WNT5B WRNIP1 GPRC6A EFR3B TAMM41 MAT2B INTS1 CPSF4 NQO1 RNF214 RNF123 HAPLN3 ADGRF5 WDR11 TLL2 LOC100524388 LPCAT1
OAS1 PPP3R1 MED8 ARHGEF15 POLR3GL LOC110261043 LIMS2 AGTRAP BOK ZNF428 DTX1 NMT2 ZMAT5 LHFPL1 ANAPC10 CCNE1 NEFL MECOM C1orf112 SLC25A47 HSPBAP1 STUB1 KIF24 MPZL3 TGS1
GTF3A BPIFA1 CRACR2A HDAC11 MTERF2 IZUMO1R KDM3A ZNF689 NUP54 SMARCD2 CEP131 C14H22orf15 BMP5 WHAMM NOL10 THAP3 ANTKMT WDR77 HAO2 TMEM132B POU6F2 ZNF7 DCAF11 EOGT GSTCD
LOC100518301 TXLNB PIDD1 CCDC71 CINP CILP PEF1 ARHGDIB PLA1A FAM20C LDLRAD1 UFSP2 CPEB1 DENR TRAIP TMEM42 ACAT1 LCN15 CD40 SRSF12 DDX24 NKX2-4 MCUB TMEM130 TMEM139
SDCCAG8 RARS1 CDCA7L KRT25 LEPROTL1 FHIP1B PPP2R3A TBC1D2B RFWD3 NRBF2 AK1 CRTAP TDG NT5M ZNF287 FOXD4 EXD3 RBM22 DDX54 MYOZ2 GMDS NAGA CNPY2 F1RWE6_PIG STRIP2
TMEM234 ZNF451 MAGOHB KCNMB2 SH2B1 LOC100738642 CCDC61 ZNF674 CNKSR1 GARIN1A A0A5G2R0J5_PIG OLFML2B MMD DUOX2 PNOC HNF1A CARS2 TSEN34 CENPV MAMDC4 TCF21 SHOX2 A0A5G2RHI4_PIG PTPA PRDM12
TNNI1 FBXO3 GTF2H3 DNAJB14 SASH3 TRIM66 FUOM TIPIN SCO1 MRPL43 TRAF4 SGO2 AKAP7 TRIM65 CCDC22 RCC1L TTC5 TATDN3 LOC100517545 CNOT6 PHLPP2 LOC100156062 PLPP6 CTCFL RNF157
PARD6G SP110 CHCHD10 SLC25A33 F1RNR1_PIG CCL8 NRIP3 A0A5G2RFA1_PIG LOC100520992 STAG3 SCCPDH GPR75 SORCS3 MAP6 ESRRG FARP1 IFI35 LOC102164650 SNRPE CDH10 INA SLC3A1 CCDC126 TIMM21 SAG
SLC6A4 PSMA2 SRXN1 KLHL14 ABCA7 LRRC73 LRRN2 EDNRA LRRFIP2 LOC100517900 CLEC11A HEXIM1 PPP1R35 MAGEF1 LOC100153093 GALP PDYN LNX2 TMEM266 PLEKHA2 SP6 GTF2H2C CDKN3 UCP2 NPHP3
CD48 KATNA1 ISCA2 SPRY2 ZC3H12D KIF18B TMEM131L A1CF SLC20A2 LMNA PDP2 PUS3 FAM117B TFE3 ADHFE1 TMEM150C CASR EEIG2 PITRM1 VWF L3MBTL2 PPP1R26 SCARF2 LOC100514860 CCNJ
CHRNB1 DHTKD1 GNB3 FGF14 SLC67A2 PPEF1 RBM4B POLR3D LOC100627167 ABCA1 PSD FOXF2 ACYP1 JMJD7 SLC35A1 OR10A4 TSNAX GGA3 FJX1 CDH24 ATL3 RLF SLC19A2 CUL4B RPRD1A

Identifier: BTO:0000966
Parent terms: part of eye
